Regulator: mmu-miR-541-5p
Species: Mus musculus
Database: RegNetwork

Targets (178):
1700102P08Rik, 4933409K07Rik, 5430402E10Rik, Abcf3, Acad9, Adam22, Aff1, Aifm3, AK129341, Akr1b1, Apbb3, Aqr, Arhgef11, Arid2, Avpr1a, AY761184, Bcorl1, Bnc1, Bola3, C87436, Cabp4, Caml, Cask, Ccdc138, Celf1,
Celsr2, Cfap157, Chd8, Chi3l1, Ciart, Clpp, Cox7a2, Csmd1, Csmd3, Defa29, Dgat2l6, Dhx29, Dnajb12, Dock8, Dvl2, Elmo1, Eno1, Eno1b, Epc1, F830045P16Rik, Fabp5, Fam24b, Far1, Fez2, Fezf2,
Gabarap, Gatad2b, Gbf1, Gkap1, Gm5627, Gmeb1, Gnai1, Gpam, Gpatch1, Gpr63, Heatr1, Hebp1, Herc2, Hsd11b2, Ide, Igsf1, Ipo11, Irak1, Irs1, Itgb6, Itm2a, Kcmf1, Kmt2b, Krt23, Lhx6,
Lhx8, Liph, Lrfn5, Lrrc41, Lrrk1, Lsamp, Lsm10, Lsm2, Ltn1, Maf1, Magea13, Map4k4, Marchf10, Mbd5, Mbnl3, Med1, Med23, Mef2c, Mindy1, Mindy3, Mlxipl, Msr1, Mup20, Myo5c, Ndufb8,
Ndufs1, Nemp1, Nnat, Nr0b2, Nrcam, Nrg1, Pak3, Pcdh19, Pcp4, Pde2a, Per1, Phf23, Pigu, Plaat1, Plekha5, Podxl, Polr1d, Ppp3cb, Prl6a1, Prss36, Ptprm, Rab8a, Rbm17, Rcc1, Rgr,
Rgs6, Rnaseh2c, Rnf5, Scarb2, Scg3, Sdf2, Senp3, Sh2d1a, Sh2d4a, Sirt6, Sis, Slc11a2, Slc22a7, Slc38a9, Sltm, Sncb, Spata3, Spns3, Sprr2i, Sstr1, Stau1, Sulf2, Syn1, Sync, Tanc2,
Tcf19, Terb1, Terf2, Tll1, Tmem232, Tmod2, Tmod4, Tnks2, Tns1, Trp53bp1, Ttll13, Ttll3, Ttn, Ubr3, Unc5cl, Usp15, Vac14, Vat1, Vrk3, Xkr7, Xlr4b, Yod1, Zc3hc1, Zdhhc19, Zfp143,
Zfp275, Zfp704, Zzz3
